Disease: aspergillosis
Species: Saccharomyces cerevisiae S288C
Database: Alliance of Genome Resources disease annotations
Description: An opportunistic mycosis that involves a spectrum of diseases of humans and animals caused by members of the genus Aspergillus infecting lungs, brain, kidney, heart, bone, eyes, sinuses, skin and gastrointestinal tract. It is a serious illnesses in people with a weakened immune system.
Identifier: DOID:13564
Synonyms: aspergilloses; infection due to Aspergillus
Parent terms: is a allergic disease; is a opportunistic mycosis; is a Fungal Lung Diseases; is a Hyalohyphomycosis
Child terms with annotated genes: invasive aspergillosis (1)
Evidence codes: IEA electronic annotation

Associated genes (1):
- CTS2 (putative chitinase): implicated via orthology, IEA based on CHIT1 (Hsa)
